Organism: Mus musculus
Source: miEAA, NPInter mature

microRNAs (5):
mmu-miR-18a-5p, mmu-miR-18b-5p, mmu-miR-500-3p, mmu-miR-501-3p, mmu-miR-668-3p

microRNA set: NONMMUG006357
